GO term: riboflavin reductase (NADPH) activity
Species: Bos taurus
Database: Gene Ontology annotations
Description: Catalysis of the reaction: reduced riboflavin + NADP+ = riboflavin + NADPH + 2 H+.
Identifier: GO:0042602
Synonyms: NADPH-riboflavin oxidoreductase activity
Parent terms: is a riboflavin reductase [NAD(P)H] activity
Aspect: molecular function
Evidence codes: IBA biological aspect of ancestor; IEA electronic annotation; ISS sequence or structural similarity

Genes annotated directly (1):
- BLVRB (biliverdin reductase B): enables, IEA; ISS; IBA
